# macroautophagy (GO:0016236)

Organism: Danio rerio
Source: FishEnrichr library GO Biological Process 2018
Set type: genes annotated to a Gene Ontology biological process

Genes (19):
zgc:136908, vmp1, atp6v0a1a, snx14, plekhf2, epg5, lix1l, spns1, atg10, ilrun, yod1, vcp, sec23b, pik3r4, lix1, sec23a, ei24, plekhf1, atg13
